Organism: Homo sapiens
Source: GeneSigDB
Tissue: Leukemia
Study organism: Human
Platform: affy_U133Plus2
Source paper: PMID 20231685, TableA21

Genes (28):
AP001171.1 BLK CD19 CD22 CD72 CD79A DNM1 DTX1 EBF1 HSPG2 IFNLR1 IGHD IGHM IKZF3 KLHL14 MPL NEIL1 PAX5 POU2AF1 RALGPS2 RUNX2 SPINK2 STAB1 STAG3 TCL1A
TPD52 TPSAB1 VPREB3

Signature: Leukemia_Bresolin10_40genes
Table A2. Up- and Downregulated Probe Sets and Genes Identified in AML(acute myeloid leukemia)-Like Signature Versus NonAML-Like Signature of JMML (Juvenile myelomonocytic leukemia) Specimens
